Compound: GW695874X
Species: Homo sapiens
Database: Probes & Drugs

Targets (10):
- TGFBR2 (transforming growth factor beta receptor 2): inhibitor; biochemical pActivity 6.12
- TNIK (TRAF2 and NCK interacting kinase): inhibitor; biochemical pActivity 5.93
- PRKD2 (protein kinase D2): inhibitor; biochemical pActivity 6.19
- PRKD3 (protein kinase D3): inhibitor; biochemical pActivity 5.83
- TGFBR1 (transforming growth factor beta receptor 1): inhibitor; biochemical pActivity 7.56
- GAK (cyclin G associated kinase): inhibitor; biochemical pActivity 6.36
- MAP3K20 (mitogen-activated protein kinase kinase kinase 20): inhibitor; biochemical pActivity 5.68
- ACVR1B (activin A receptor type 1B): inhibitor; biochemical pActivity 7.29
- RIPK2 (receptor interacting serine/threonine kinase 2): inhibitor; biochemical pActivity 6.11
- NQO2 (N-ribosyldihydronicotinamide:quinone dehydrogenase 2): inhibitor; biochemical pActivity 6.59
